Arvicanthis ansorgei: curated Gene Ontology annotations
Source: UniProt-GOA
Evidence codes: ISS sequence or structural similarity

mRNA stabilization (biological process, GO:0048255)
- Q7TSR4 (Glucagon / GIP / secretin / VIP family domain-containing protein): involved in, ISS

prolactin secretion (biological process, GO:0070459)
- Q7TSR4: involved in, ISS
